Organism: Macaca mulatta
Source: Gene Ontology annotations
Aspect: molecular function
Evidence codes: IBA biological aspect of ancestor; IEA electronic annotation

Genes annotated directly (3):
- GLG1 (golgi glycoprotein 1): enables, IBA
- ITGAV (integrin subunit alpha V): contributes to, IEA
- ITGB3 (integrin subunit beta 3): contributes to, IEA

Genes annotated directly: enables, IEA (10):
THBS1 KLB CEP57 CXCL13 ZNF346 API5 A0A5F7ZRN1 SCN5A FGFBP1 FGFBP3

Genes annotated directly: enables, IBA; IEA (7):
- FGFR1
- FGFR2
- FGFR3
- FGFRL1
- FIBP (FGF1 intracellular binding protein)
- GPC1 (glypican 1)
- KL (klotho)

GO term: fibroblast growth factor binding
Binding to a fibroblast growth factor.
Identifier: GO:0017134
Synonyms: FGF binding
Parent terms: is a growth factor binding
